NONMMUG042978
Mus musculus, miEAA, NPInter mature

microRNAs (2):
mmu-miR-369-3p, mmu-miR-374c-5p
